# GO0030814 regulation of camp metabolic process

Organism: Homo sapiens
Source: miEAA, miRWalk GO mature

microRNAs (8):
hsa-miR-21-5p, hsa-let-7d, hsa-miR-26b-5p, hsa-miR-519d-3p, hsa-miR-519c-3p, hsa-miR-93-5p, hsa-miR-106b-5p, hsa-miR-17-5p
